Set: PMC10066577-mmc4.xlsx-TableS3 GeneSets-VITD3 DOWN 5Days
Species: Homo sapiens
Database: Enrichr library Rummagene signatures
Study: PMC10066577
Set type: gene sets mined from supplementary tables of open-access papers
Resource: https://rummagene.com/

Labelled down (154):
ABHD14B, ACSM4, ADAMTS4, ADRB1, ALX3, AMZ2, ARHGAP39, ARHGEF4, ATP2B2, BCR, BDH1, CALR3, CAPN9, CD36, CD52, CDC42EP2, CILP, CLEC1B, CLTA, CNR2, CTDSP1, CXCL14, DBN1, DCST2, DDX59,
DISP2, EEF1D, EGFL6, FAM169A, FBXO4, FGF11, FGFR3, FHIT, FOXD4, FOXD4L1, FOXD4L3, FOXD4L4, FOXD4L5, FOXD4L6, GABRE, GATA4, GFRA4, GLP2R, GNS, GRB7, GRM4, GSTT4, GTPBP3, GUCA2B, HMGA1,
HOXC10, IFNA1, IFNA10, IFNA13, IFNA14, IFNA16, IFNA17, IFNA2, IFNA21, IFNA4, IFNA5, IFNA6, IFNA7, IFNA8, IFNL1, IFNL2, IFNL3, IGDCC4, IL1A, IRX3, ITGA5, ITPKB, KALRN, KCNK1, KCNK13,
KLHL23, KLHL31, LARGE2, LCE1B, LCE1C, LCE1E, MAPK8IP2, MARCHF11, MBP, MEOX1, MESP1, MIER2, MLYCD, MMD2, MRPL11, MSANTD3-TMEFF1, NACA, NCCRP1, NGRN, NHLRC1, NHSL3, P2RX3, PANX1, PDK2, PDPK1,
PDPK2P, PGAM5, PHLDB1, PLAAT3, POLR1D, POMGNT2, PRDM16, PTPN18, PTPN6, PXMP4, QPRT, RAB20, RARRES1, REM1, RERG, RGR, RNASE1, RNF148, RPL18, S100A16, SALL3, SBK1, SCGB2A1, SCGB2A2, SERPINB5,
SLC35F1, SNTN, SOX5, SPHK2, ST7L, STIM1, SULT1C2, SYT8, THAP3, TIMM10, TKTL1, TMEFF1, TMEM53, TMEM69, TRH, TRPM5, TSKS, UPK3B, USE1, VRK3, VSIG8, WDCP, WDR17, WDR31, WSCD2,
ZBTB3, ZDHHC12, ZPBP2, ZSCAN10
